Organism: Danio rerio
Source: ZFIN single-gene phenotypes, by affected structure or process
Aspect: biological process

Genes whose perturbation gives this phenotype (3):
- tert (telomerase reverse transcriptase): (disrupted) tert<hu3430/hu3430> (AB) ZDB-PUB-130201-19
- topbp1 (DNA topoisomerase II binding protein 1): (decreased process quality) topbp1<cas003/cas003> ZDB-PUB-150702-5
- zrsr2 (zinc finger (CCCH type), RNA-binding motif and serine/arginine rich 2): (decreased process quality) zrsr2<hg129/hg129> (NHGRI-1) ZDB-PUB-220924-21

Phenotype: hematopoietic stem cell homeostasis
Any biological process involved in the maintenance of the steady-state number of hematopoietic stem cells within a population of cells.
Identifier: GO:0061484
Parent terms: is a homeostasis of number of cells
